6-hydroxydopamine
Homo sapiens, miEAA, SM2miR mature

microRNAs (7):
- hsa-let-7d-3p
- hsa-miR-19b-3p
- hsa-miR-323a-3p
- hsa-miR-338-3p
- hsa-miR-425-5p
- hsa-miR-668-3p
- hsa-miR-99b-3p
